Organism: Homo sapiens
Source: Harmonizome dataset GO Molecular Function Annotations 2025
Set type: molecular function
Association: gene-molecular function associations from curated gene annotations
Measurement: association by literature curation

Genes (12):
- ACVR1 (activin A receptor type 1)
- ACVRL1 (activin A receptor like type 1)
- AMHR2 (anti-Mullerian hormone receptor type 2)
- BMPR1A (bone morphogenetic protein receptor type 1A)
- BMPR1B (bone morphogenetic protein receptor type 1B)
- BMPR2 (bone morphogenetic protein receptor type 2)
- LTBP1 (latent transforming growth factor beta binding protein 1)
- LTBP4 (latent transforming growth factor beta binding protein 4)
- TGFBR1 (transforming growth factor beta receptor 1)
- TGFBR2 (transforming growth factor beta receptor 2)
- TGFBR3 (transforming growth factor beta receptor 3)
- TGFBR3L (transforming growth factor beta receptor 3 like)

Set: transforming growth factor beta receptor activity
Link: http://amigo.geneontology.org/amigo/term/GO:0005024
